Gene list: AT 877 CTD 00002152
Species: Homo sapiens
Database: Enrichr library DSigDB
Set type: genes related to a drug: targets, kinase assay hits, perturbation signatures and literature links
Resource: http://tanlab.ucdenver.edu/DSigDB/DSigDBv1.0/

Genes (17):
ATAD5, CFTR, CYP19A1, CYP2D6, CYP3A4, ESR1, HTT, KDM4A, MDM2, MDM4, PRKACA, PRKACB, PRKD1, PRKX, ROCK2, SLC12A2, STK33
